Organism: Homo sapiens
Source: Probes & Drugs

Targets (4):
- CDK6 (cyclin dependent kinase 6): inhibitor; biochemical pActivity 5.73
- IGF1R (insulin like growth factor 1 receptor): inhibitor; biochemical pActivity 6.48
- INSR (insulin receptor): inhibitor
- MAPK8 (mitogen-activated protein kinase 8): biochemical pActivity 5.0

Compound: GSK2219385
